# methylenetetrahydrofolate dehydrogenase [NAD(P)+] activity (GO:0004486)

Organism: Homo sapiens
Source: miEAA, GO Annotations indirect mature

microRNAs (102):
- hsa-let-7a-5p
- hsa-miR-106b-5p
- hsa-miR-1200
- hsa-miR-1285-3p
- hsa-miR-1292-3p
- hsa-miR-139-3p
- hsa-miR-1468-3p
- hsa-miR-17-3p
- hsa-miR-193b-3p
- hsa-miR-197-3p
- hsa-miR-19a-3p
- hsa-miR-19b-3p
- hsa-miR-203a-5p
- hsa-miR-215-3p
- hsa-miR-2681-5p
- hsa-miR-3140-5p
- hsa-miR-3160-3p
- hsa-miR-3187-5p
- hsa-miR-324-5p
- hsa-miR-34b-3p
- hsa-miR-3614-5p
- hsa-miR-3713
- hsa-miR-371a-5p
- hsa-miR-371b-5p
- hsa-miR-372-5p
- hsa-miR-373-5p
- hsa-miR-377-5p
- hsa-miR-378a-5p
- hsa-miR-378g
- hsa-miR-4252
- hsa-miR-4452
- hsa-miR-4455
- hsa-miR-4486
- hsa-miR-4487
- hsa-miR-455-3p
- hsa-miR-4640-5p
- hsa-miR-4649-5p
- hsa-miR-4680-3p
- hsa-miR-4714-3p
- hsa-miR-4726-5p
- hsa-miR-4768-3p
- hsa-miR-4793-3p
- hsa-miR-4999-3p
- hsa-miR-506-5p
- hsa-miR-508-5p
- hsa-miR-5189-5p
- hsa-miR-548a-5p
- hsa-miR-548ab
- hsa-miR-548ad-5p
- hsa-miR-548ae-5p
- hsa-miR-548ag
- hsa-miR-548aj-5p
- hsa-miR-548ak
- hsa-miR-548am-5p
- hsa-miR-548ap-5p
- hsa-miR-548aq-5p
- hsa-miR-548ar-5p
- hsa-miR-548as-5p
- hsa-miR-548au-5p
- hsa-miR-548aw
- hsa-miR-548ay-5p
- hsa-miR-548b-5p
- hsa-miR-548bb-5p
- hsa-miR-548c-5p
- hsa-miR-548d-5p
- hsa-miR-548f-5p
- hsa-miR-548g-5p
- hsa-miR-548h-5p
- hsa-miR-548i
- hsa-miR-548j-5p
- hsa-miR-548o-5p
- hsa-miR-548q
- hsa-miR-548w
- hsa-miR-548x-5p
- hsa-miR-548y
- hsa-miR-558
- hsa-miR-559
- hsa-miR-574-5p
- hsa-miR-6086
- hsa-miR-612
- hsa-miR-616-3p
- hsa-miR-616-5p
- hsa-miR-649
- hsa-miR-6499-3p
- hsa-miR-6500-3p
- hsa-miR-6508-3p
- hsa-miR-6512-3p
- hsa-miR-6516-5p
- hsa-miR-661
- hsa-miR-665
- hsa-miR-6720-5p
- hsa-miR-6729-5p
- hsa-miR-6760-3p
- hsa-miR-6840-3p
- hsa-miR-6860
- hsa-miR-6867-5p
- hsa-miR-744-5p
- hsa-miR-766-3p
- hsa-miR-7703
- hsa-miR-877-5p
- hsa-miR-9-5p
- hsa-miR-939-3p
